Gene set: OVCAR8
Species: Homo sapiens
Database: Enrichr library ARCHS4 Cell-lines
Set type: genes most highly and specifically expressed in a cell line or tissue across uniformly processed public RNA-seq samples
Resource: http://amp.pharm.mssm.edu/archs4

Genes (2394):
AARD, ABCA17P, ABCA3, ABCG4, ABHD12B, ABHD16B, ABI3, ABLIM2, ABLIM3, ABTB1, ACOT4, ACOT6, ACTB, ACTBL2, ACTBP1, ACTBP2, ACTBP9, ACTC1, ACTG1P12, ACTG1P19, ACTG1P21, ACTG1P4, ACTN1, ACTN2, ACTN4P1,
ACTR3C, ACVRL1, ADAMTS1, ADAMTS10, ADAMTS12, ADAMTS2, ADAMTS3, ADAMTS5, ADAMTS6, ADAMTS7, ADAMTS7P1, ADAMTSL4, ADAMTSL5, ADARB1, ADAT3, ADCY1, ADCY5, ADD2, ADGRA1, ADGRE1, ADGRL2, ADORA1, ADRA1B, ADRA2B, ADRA2C,
ADRB2, AEBP1, AFAP1L1, AFF3, AGXT2, AHDC1, AHNAK, AJAP1, AJUBA, AK4P3, AKAP12, AKR1B1, AKR1B1P1, AKR1B1P2, AKR1B1P4, AKR1B1P7, AKR1E2, AKT3, ALG1L10P, ALPG, ALPK2, ALPP, ALS2CL, ALX1, AMOTL2,
AMPH, ANAPC1P1, ANGPT4, ANKFY1, ANKRD1, ANKRD13A, ANKRD2, ANKRD20A10P, ANKRD27, ANKRD30BP1, ANKRD33B, ANKRD34B, ANKRD37, ANKRD6, ANKRD63, ANLN, ANO4, ANO5, ANP32BP1, ANPEP, ANTXRL, ANXA2, ANXA2P1, ANXA2P3, ANXA3,
ANXA5, ANXA6, ANXA8, ANXA8L1, AOX1, AP1M2, APBA1, APBB1, APBB1IP, APCDD1L, APOE, ARAP3, ARC, ARF4P1, ARHGAP20, ARHGAP23, ARHGAP29, ARHGAP31, ARHGAP39, ARHGAP4, ARHGAP40, ARHGAP42P2, ARHGEF10, ARHGEF17, ARHGEF18,
ARHGEF28, ARHGEF33, ARHGEF34P, ARL10, ARL13B, ARL17A, ARL2, ARL2-SNX15, ARL4AP2, ARL4D, ARL6IP1P3, ARMCX1, ARMCX2, ARMCX4, ARPC3P5, ARSI, ASAP1, ASB5, ASPH, ASXL1, ATAD2, ATF4P1, ATF4P2, ATG9B, ATOH1,
ATP10A, ATP1A3, ATP5F1AP2, ATP5F1CP1, ATP5F1EP2, ATP6V0A4, ATP6V1C1, ATP6V1D, ATP6V1E1P1, ATP8A2, ATRNL1, ATXN2, ATXN3, AXL, B3GAT3P1, B3GLCT, B4GALNT1, B4GALT5, B4GALT6, BAG6, BAIAP2L2, BARHL2, BASP1, BCAR3, BCAT1,
BCL11A, BCL2L10, BDH2P1, BDNF, BEND3P1, BEND4, BEX1, BEX5, BGN, BHLHA15, BHLHA9, BHLHE22, BIN1, BIRC3, BMPER, BMPR1AP1, BMS1P10, BMS1P13, BMS1P15, BMS1P21, BMS1P9, BNC1, BNIP3P17, BRI3, BRSK1,
BRSK2, BST1, BTF3P10, BTF3P5, BTG3, BTG4, BUB1, C13orf42, C1QL1, C1QL4, C1QTNF2, C1QTNF5, C1R, C2CD3, C7orf57, CABYR, CACNA1F, CACNA1H, CACNB2, CACNG6, CALB1, CALB2, CALHM2, CALHM3, CAMK2G,
CAMK2N2, CAND2, CAP1P2, CAP2, CAPG, CAPN14, CAPN5, CAPN6, CAPSL, CARD11, CARHSP1, CASP1, CASP16P, CASP4, CATSPER1, CATSPERT, CAV1, CAVIN1, CAVIN2, CAVIN3, CBL, CBX1P4, CBX3P9, CBY2, CBY3,
CCBE1, CCDC102A, CCDC141, CCDC158, CCDC169-SOHLH2, CCDC177, CCDC181, CCDC184, CCDC188, CCDC80, CCDC85A, CCDC85B, CCDC86, CCDC89, CCDC93, CCIN, CCK, CCL20, CCM2L, CCN1, CCN3, CCNB3, CCNHP1, CCNJL, CCNO,
CCNYL2, CCT7P2, CD109, CD177, CD177P1, CD40, CD70, CD79B, CDA, CDC14A, CDC20P1, CDC25B, CDC42EP2, CDC42EP3, CDC42EP4, CDC42EP5, CDC50A, CDCP2, CDH16, CDH2, CDH22, CDH24, CDH4, CDIP1, CDK15,
CDK5R2, CDK7P1, CDKL2, CDKN2A, CDR2L, CDX2, CEACAMP5, CEBPD, CELF2, CELSR3, CEP170, CEP170P1, CERS1, CFAP126, CFAP184, CFAP251, CFAP43, CFAP46, CFAP47, CFAP65, CFAP77, CFHR1, CFL2, CGAS, CHCHD2P6,
CHN1, CHORDC2P, CHRAC1, CHRDL1, CHRFAM7A, CHRNA6, CHRNB1, CHST13, CHST3, CHST4, CHST7, CICP13, CICP2, CICP8, CIDEA, CIDEC, CILP2, CITED4, CKAP2, CKAP2L, CKAP4, CLCA3P, CLCF1, CLCN1, CLCNKB,
CLDN1, CLDN16, CLDN23, CLEC12B, CLEC16A, CLEC1B, CLEC9A, CLGN, CLIC2, CLIC3, CLIC4, CLIC4P3, CLIC6, CLIP2, CLIP3, CLIP4, CLMP, CLPSL2, CLUHP5, CMKLR2, CMTM3, CNKSR2, CNN2P4, CNN3, CNNM1,
CNOT6LP1, CNRIP1, CNTN1, CNTN5, CNTNAP1, COCH, COL12A1, COL13A1, COL1A1, COL23A1, COL25A1, COL4A1, COL4A2, COL4A4, COL6A2, COL8A2, COMMD1, COMMD5, CORO1C, CORO7-PAM16, COX20P1, COX4I1P1, COX6A2, COX7A1, CPEB1,
CPNE2, CPSF1, CPSF1P1, CPXM1, CPZ, CRACDL, CRACR2A, CREB3L1, CRHR1, CRIM1, CRIP1, CRISPLD1, CRK, CRNN, CRY1, CRYAB, CRYBA2, CRYGD, CSDC2, CSF2, CSF2RA, CSF2RB, CSH1, CSH2, CSNK1A1L,
CSPG4, CSPG4P5, CT45A10, CT45A3, CT45A5, CTAGE1, CTAGE11P, CTAGE4, CTAGE6, CTAGE8, CTCFL, CTH, CTHRC1, CTLA4, CTNND2, CTNS, CTPS1, CTSB, CTSF, CTSLP2, CTSZ, CTXN1, CUBNP3, CXCL1, CXCL2,
CXCL5, CXCL8, CYB5R4, CYBRD1, CYCSP20, CYCSP45, CYLD, CYP26B1, CYP26C1, CYP2F1, CYRIB, CYS1, CYTH3, DAGLB, DAPK1, DAW1, DBF4P1, DBH, DBN1, DBNDD2, DBX1, DCAF12L1, DCAF12L2, DCHS1, DCK,
DDAH1, DDAH2, DDX11L10, DDX11L2, DDX11L5, DDX50P2, DEFB103B, DEK, DENND2A, DENND3, DES, DHCR24, DHFRP1, DIAPH3, DISC1, DKK1, DKK3, DLK2, DLL3, DLX4, DLX6, DMKN, DMRT2, DMRT3, DMRTA2,
DNAAF11, DNAAF19, DNAH10, DNAH11, DNAI2, DNAJA1P3, DNAJB4, DNAJB6, DNAJC13, DNAJC5G, DNAJC6, DNALI1, DND1P1, DNER, DNM1P46, DNMT1, DOCK10, DOCK2, DOCK3, DOK7, DPH3, DPT, DPY19L2P1, DPYSL3, DR1,
DRAM1, DRC11, DRD5, DRD5P1, DRD5P2, DRGX, DSCAML1, DST, DTX3, DUSP1, DUSP3, DUSP5, DUSP5P2, DUX4L50, DUXAP1, DUXAP4, DUXAP8, DYSF, DZIP1, DZIP1L, EBF4, EBI3, ECM1, ECSCR, EDNRB,
EEF1A1P1, EEF1A1P11, EEF1A1P12, EEF1A1P14, EEF1A1P15, EEF1A1P16, EEF1A1P17, EEF1A1P2, EEF1A1P21, EEF1A1P22, EEF1A1P24, EEF1A1P27, EEF1A1P28, EEF1A1P3, EEF1A1P30, EEF1A1P33, EEF1A1P36, EEF1A1P38, EEF1A1P4, EEF1A1P42, EEF1A1P7, EEF1A1P8, EEF1A1P9, EEF1A2, EEF1B2P4,
EEF1D, EEF1DP1, EEF1GP2, EEF1GP4, EEF1GP5, EEF1GP8, EEIG2, EFCAB8, EFEMP2, EFNB1, EFNB3, EGFLAM, EGFR, EGR2, EGR4, EHD1, EHD2, EID3, EIF1P4, EIF2S2P3, EIF2S2P4, EIF4A1P10, EIF4A1P2, EIF4A1P4, EIF4A1P7,
EIF4A2P1, EIF4A2P3, EIF4A2P4, ELAVL2, ELK3, ELMOD1, ELOVL2, ELOVL4, EMP1, ENHO, ENO2, ENPP4, ENPP7P11, ENTR1P1, ENTREP1, ENTREP2, EPB41L3, EPB41L5, EPDR1, EPHA2, EPHB1, ERC2, ERCC2, ERG, ERICH5,
ERVMER34-1, ERVV-2, ESAM, ESM1, ESPNL, ESX1, ESYT3, ETS1, EVA1A, EVC2, EVX2, EXOSC3P1, EXT1, EZR, F7, F8A3, FABP5, FABP5P7, FADS3, FAM111B, FAM131C, FAM133A, FAM162B, FAM167A, FAM167B,
FAM171A2, FAM181B, FAM187A, FAM220CP, FAM43B, FAM50B, FAM81A, FAM86FP, FAM86KP, FAM90A1, FAM90A26, FAM90A27P, FAM90A28P, FAM91A1, FAM91A3P, FBLL1, FBLN2, FBLN7, FBN2, FBXL18, FBXL6, FBXL7, FBXO27, FBXO43, FCHSD1,
FERMT2, FEZ2, FEZF1, FEZF2, FGF1, FGF12, FGF18, FGF2, FGF5, FGFBP1, FGFR1, FGFR4, FHL1, FHL2, FIGN, FILIP1L, FJX1, FLG, FLNB, FLNC, FLOT1, FLRT2, FLT3, FLT4, FLYWCH1,
FMN2, FN1, FNDC1, FNDC10, FNDC11, FOLH1B, FOLR1, FOLR3, FOSL1, FOSL1P1, FOXD1, FOXD3, FOXE1, FOXG1, FOXL2, FOXM1, FOXO6, FREM3, FRMD3, FRMD6, FRMPD3, FSD1, FSTL1, FSTL3, FTH1,
FTH1P10, FTH1P11, FTH1P12, FTH1P20, FTH1P21, FTH1P23, FTH1P4, FTH1P5, FTH1P7, FTH1P8, FTMT, FUOM, FUT9, FZD2, FZD9, G0S2, GABRA5, GABRB3, GABRG3, GABRP, GABRR2, GADD45A, GALNT14, GALNTL6, GAP43,
GAPDH, GAPDHP23, GAPDHP29, GAPDHP31, GAPDHP32, GAPDHP44, GAPDHP45, GAPDHP58, GAPDHP63, GAPDHP64, GAPDHP65, GAPDHP66, GAPDHP67, GAPDHP68, GAPDHP70, GAPDHP73, GAPDHP74, GATM, GBP1, GBP3, GBX2, GCG, GCLM, GCNT2, GDA,
GDF6, GDI2P1, GEM, GFRA1, GGH, GGT8P, GGTLC1, GINS3, GINS4, GIPC3, GJA5, GJB3, GJC1, GKN1, GLI2, GLRB, GLRXP3, GLS, GLS2, GLUD2, GLYATL1, GLYATL1P2, GLYATL2, GNA15, GNAI2,
GNAL, GNAO1, GNGT2, GOLGA2P1, GOLGA8CP, GOLGA8EP, GOLGA8F, GOLGA8H, GOLGA8IP, GOLGA8J, GOLGA8S, GOLGA8T, GOLGA8VP, GOT2, GPAT4, GPC4, GPER1, GPIHBP1, GPR143, GPR156, GPR161, GPR162, GPR17, GPR173, GPR176,
GPR180, GPR20, GPR3, GPR33, GPR4, GPR45, GPR62, GPR78, GPR88, GPRC5A, GPRC5B, GPS2P1, GPX1P1, GPX1P2, GPX3, GPX8, GRAMD2B, GRAP, GREB1L, GREM1, GRID2IP, GRIK4, GRIN2B, GRIP2, GRK1,
GRK6P1, GRM5, GRM8, GRN, GRSF1, GSDMD, GSX2, GTSE1, GUCY2D, GXYLT1P6, GZMM, HAND2, HBQ1, HCFC1R1, HCG22, HCG4, HCG4B, HCG4P11, HCG4P7, HCK, HCN4, HDAC9, HDX, HEG1, HENMT1,
HERC5, HES5, HFE, HHIPL1, HHLA1, HHLA2, HKDC1, HLA-B, HLA-C, HLA-DMB, HLA-DQB1, HLA-DRB1, HLA-DRB3, HLA-DRB5, HLA-E, HLA-F, HLA-G, HMGA1, HMGA1P1, HMGA1P3, HMGA1P5, HMGA1P6, HMGA1P7, HMGB1P18, HMGB1P3,
HMGB2P1, HMGB3P13, HMGN1P3, HMGN1P35, HMGN2P15, HMSD, HMX2, HNRNPA1P11, HNRNPA1P15, HNRNPA1P2, HNRNPA1P25, HNRNPA1P26, HNRNPA1P27, HNRNPA1P28, HNRNPA1P32, HNRNPA1P33, HNRNPA1P34, HNRNPA1P42, HNRNPA1P44, HNRNPA1P46, HNRNPA1P47, HNRNPA1P52, HNRNPA1P53, HNRNPA1P56, HNRNPA1P60,
HNRNPA1P67, HNRNPA1P72, HNRNPA3P1, HNRNPA3P12, HNRNPA3P5, HNRNPABP1, HNRNPCL1, HNRNPCP3, HNRNPKP2, HNRNPKP4, HOMER3, HOOK3, HOPX, HOXA1, HOXC10, HOXC4, HOXC8, HOXD1, HOXD13, HOXD3, HOXD4, HOXD8, HOXD9, HPCA, HPCAL4,
HPDL, HPSE, HRNR, HS3ST3A1, HS3ST6, HS6ST1P1, HS6ST2, HSD17B14, HSD17B7P1, HSF1, HSF2BP, HSF4, HSP90AA1, HSP90AA5P, HSP90B3P, HSPA13, HSPA1A, HSPA2, HSPA8P4, HSPA8P9, HSPA9P1, HSPB1P1, HSPB1P2, HSPB2, HSPB6,
HSPD1P2, HSPD1P5, HSPE1P3, HSPE1P4, HSPH1, HTATSF1P2, HYDIN, HYDIN2, ICAM1, ICAM2, IFI27, IFI44, IFNA20P, IFNL3P1, IGDCC4, IGFBP3, IGFBPL1, IGFN1, IKBIP, IL12A, IL12RB2, IL18, IL1A, IL1B, IL1R2,
IL27RA, IL2RB, IL31RA, IL32, IL34, IL36R, IL6, IL6ST, IL7R, IMMTP1, INA, INGX, INPP4B, INPP5K, INSM2, INSYN2B, INTS6P1, IP6K3, IPO5, IPO8P1, IQCJ-SCHIP1, IQSEC3, IRAK3, ITGA3, ITGA4,
ITGA7, ITGAM, ITGB2, ITGB8, ITM2A, ITM2C, ITPRIPL1, JAG2, JAM2, JDP2, JPH1, JPH2, JPH4, JSRP1, KANSL3, KATNAL1, KATNBL1P2, KBTBD11, KBTBD11-OT1, KBTBD12, KCNA10, KCNA4, KCNB2, KCND1, KCNE2,
KCNH7, KCNH8, KCNIP3, KCNJ1, KCNJ12, KCNJ18, KCNJ4, KCNJ8, KCNK1, KCNK15, KCNQ2, KCNQ5, KCNS1, KCNT2, KCTD14, KCTD17, KCTD4, KCTD8, KHDRBS2, KIAA0408, KIAA1549L, KIF17, KIF26A, KIFC3, KIRREL1,
KIRREL2, KISS1, KLF14, KLF2, KLF5, KLF6, KLHL29, KLHL2P1, KLHL35, KLRF1, KMT5AP1, KPNA3, KRT14, KRT17P4, KRT18P1, KRT18P10, KRT18P11, KRT18P13, KRT18P16, KRT18P17, KRT18P19, KRT18P20, KRT18P21, KRT18P23, KRT18P24,
KRT18P28, KRT18P3, KRT18P38, KRT18P39, KRT18P40, KRT18P45, KRT18P49, KRT18P55, KRT18P66, KRT33B, KRT34, KRT7, KRT8, KRT8P10, KRT8P11, KRT8P13, KRT8P14, KRT8P17, KRT8P18, KRT8P2, KRT8P20, KRT8P21, KRT8P22, KRT8P24, KRT8P31,
KRT8P32, KRT8P35, KRT8P36, KRT8P37, KRT8P44, KRT8P45, KRT8P48, KRT8P49, KRT8P51, KRT8P7, KRT8P8, KRT8P9, KRTAP2-3, KRTAP4-16, KRTAP4-9, KRTDAP, KTN1, L1CAM, L3MBTL4, LAMA1, LAMB3, LAMC2, LAMC3, LAPTM4BP1, LAYN,
LBH, LDHAP5, LDHC, LETM1P2, LETM2, LGI2, LGMNP1, LHFPL6, LHX2, LHX3, LHX6, LHX8, LIMA1, LIMS2, LIMS4, LINC00265-2P, LINGO2, LIPF, LIPJ, LITAF, LKAAEAR1, LMF1, LMNB2, LMO1, LOC102723475,
LOXL1, LOXL2, LPAR3, LPL, LRCH2, LRCOL1, LRFN5, LRGUK, LRRC10, LRRC10B, LRRC15, LRRC26, LRRC3, LRRC37A6P, LRRC38, LRRC42, LRRC4C, LRRC55, LRRC61, LRRC8E, LRRK1, LRRN4, LTA, LUM, LURAP1,
LY6K, LY75, LY75-CD302, LZTS1, M1AP, MAEA, MAF1, MAGED4, MAGED4B, MAGEL2, MAJIN, MAL, MAMDC2, MAML2, MAP1B, MAP1LC3B2, MAP2K2, MAP3K14, MAP3K15, MAP3K6, MAP4K2, MAP4K5, MAPRE2, MARCHF4, MARCO,
MATN2, MATN4, MBIP, MBNL2, MC5R, MCAM, MCCD1P2, MCIDAS, MCM4, MCUR1, MDGA2, ME3, MED17, MED30, MEI1, MEIOC, MEIS3P1, MEIS3P2, MEOX1, MEOX2, MESP2, MESTP1, METTL15P3, METTL4, MEX3D,
MFAP5, MFSD2B, MGAT2P1, MGLL, MICALL1, MICOS10P3, MICU3, MISP, MKX, MLC1, MLNR, MME, MMP1, MMP12, MMP14, MMP19, MMP23B, MOB1B, MORF4, MPP7, MPRIP, MRAS, MRC2, MRGPRF, MROH1,
MRPL48P1, MRPS36P1, MRPS6, MS4A12, MSC, MSI1, MSLN, MSLNL, MSNP1, MSRB3, MT1E, MT1JP, MT1L, MT1M, MT2A, MTCL3, MTCO2P16, MTCO3P43, MTCYBP18, MTHFD1, MTND2P24, MTND2P28, MTND4P12, MUC1, MUC12,
MUC2, MUCL3, MX2, MYBL1, MYBPC2, MYEF2, MYEOV, MYL12BP2, MYL3, MYL6P2, MYL6P3, MYL9, MYO16, MYO1C, MYO3A, MYO7B, MYOF, MYOZ1, MYRF, MYRIP, MYT1, MYT1L, MYZAP, NACA3P, NACAD,
NALF2, NANOS2, NAP1L1P1, NAP1L1P3, NAP1L3, NAP1L4P3, NAPRT, NBPF21P, NBPF26, NBPF4, NBPF6, NBPF7P, NBPF8, NCAN, NCF2, NDFIP2, NDN, NDNF, NECAB2, NEFH, NEFHP1, NETO1, NETO2, NEURL1, NEURL1B,
NEURL3, NEXMIF, NEXN, NF1P1, NFATC4, NFKBIA, NGF, NHLRC1, NIBAN1, NID2, NIPAL4, NKD2, NKPD1, NKX2-1, NKX2-5, NKX2-8, NKX3-2, NKX6-1, NLRP10, NLRP11, NLRP3, NLRP3P1, NME1-NME2, NMNAT2, NNMT,
NOSIP, NOTCH2, NPAP1P2, NPAS1, NPBWR1, NPFFR2, NPM1P22, NPM1P23, NPM1P29, NPM2, NPR1, NPW, NPY, NPY2R, NR0B1, NR2E1, NRG1, NRG2, NRGN, NRK, NRROS, NRTN, NRXN2, NSUN7, NT5C1B-RDH14,
NT5E, NTF4, NTN1, NTN3, NTNG1, NUAK1, NUDCD1, NUDT19P3, NUP50, NUP93, NUS1P1, NUTF2P2, NWD2, NXPH2, NYNRIN, NYX, OCA2, OGFRL1, OLFM2, OLFML3, OLR1, OPHN1, OPN1MW, OPN4, OPRK1,
OPTN, OR10A3, OR10A6, OR10AC1, OR10Y1P, OR14I1, OR14K1, OR1J4, OR1Q1, OR2A1, OR2A20P, OR2A7, OR2A9P, OR2T32P, OR2T33, OR2T8, OR2W3, OR6F1, OR7E102P, OR7E16P, OR7E18P, OR7E19P, OR7E99P, OR7H1P, OSBPL11,
OSCAR, OSTF1P1, OTOF, OTOP2, OXGR1, OXSR1, OXTR, P2RX5, P2RY2, P3H2, PABPC1P2, PABPC3, PABPC4L, PABPC5, PAFAH1B1, PAK3, PALM, PALM2AKAP2, PALS1, PANX2, PAOX, PAPSS2, PAQR5, PARP1P1, PARP4P2,
PARVG, PAX2, PAX8, PBX3, PBX4, PCBP2P1, PCDH17, PCDH19, PCDH20, PCDH8P1, PCDHA10, PCDHA11, PCDHA12, PCDHA13, PCDHA14, PCDHA2, PCDHA3, PCDHA5, PCDHA6, PCDHA7, PCDHA8, PCDHAC1, PCDHB17P, PCDHB5, PCDHB6,
PCDHGA3, PCDHGB5, PCDHGC3, PCNAP3, PCNX4, PCSK1N, PDCD5P2, PDCL3P6, PDE10A, PDE1C, PDE2A, PDE4DIPP1, PDE6B, PDGFD, PDGFRB, PDLIM4, PDPN, PEA15, PEBP1P2, PF4, PFKP, PFN1P9, PGA3, PGA4, PGA5,
PGAM1P1, PGAM4, PGGT1BP2, PGM5P4, PGR, PHB1P18, PHB1P20, PHB1P3, PHETA2, PHF1, PHF21B, PHF24, PHOSPHO1, PHYHD1, PHYHIP, PHYHIPL, PI3, PIANP, PICALM, PIEZO2, PIGQ, PIK3AP1, PIK3CB, PINK1, PITX2,
PKD1P5, PKM, PKMP1, PKN2, PKP1, PLAAT1, PLAC8, PLAT, PLBD1, PLCB2, PLCB4, PLCXD2, PLD4, PLD5, PLEK2, PLEKHA2, PLEKHA6, PLEKHA7, PLEKHG4, PLEKHG4B, PLEKHG7, PLK2, PLK5, PLPPR5, PLVAP,
PM20D2, PMCHL2, PNLIPRP2, PNMA2, PNMA3, PNMA6A, PNMA6B, PNMA8A, PNMA8B, PNPLA6, PODXL, POGLUT3, POLR3G, POPDC1, POU3F3, POU4F1, PPATP1, PPIAP15, PPIAP23, PPIAP26, PPIAP29, PPIAP3, PPIAP31, PPIAP32, PPIAP33,
PPIAP6, PPIAP9, PPME1, PPP1R14A, PPP1R14C, PPP1R16B, PPP1R18, PPP1R26, PPP1R26P4, PPP1R36, PPP2CB, PPP2R2C, PPP4R4, PPT2, PPY2P, PRAME, PRDM12, PRDM13, PRDM8, PRELID1P1, PRELID3BP10, PRELID3BP3, PRKAG2, PRKCG, PRKCQ,
PRKD1, PRKDC, PROSER2, PRR11, PRR18, PRR19, PRR29, PRR36, PRR5L, PRSS21, PRSS35, PRSS36, PRSS42P, PRSS44P, PRSS45P, PRSS46P, PRSS50, PRTFDC1, PRUNE1P1, PRX, PSAT1P1, PSG1, PSG10P, PSG2, PSG3,
PSG4, PSG5, PSG6, PSG7, PSG8, PSG9, PSMA2P3, PSMA6P1, PSMB11, PSMC1P2, PSME2P2, PSORS1C1, PTCHD1, PTGER1, PTGES, PTGES3L-AARSD1, PTH1R, PTH2R, PTK2, PTMAP8, PTN, PTPN12, PTPN20, PTPN20CP, PTPRD,
PTPRM, PTPRN2, PTPRO, PTPRR, PTTG3P, PTX3, PUF60, PURG, PWP1, PXDC1, PXDNL, PXN, PYGL, PYGO1, QPRT, QRFPR, RAB15, RAB23, RAB29, RAB38, RAB3B, RAB3IL1, RAB6B, RAB9B, RAC1P3,
RAC1P4, RAC1P5, RAC2, RAD21, RAD23BP1, RADIL, RAET1L, RAI2, RALB, RAMP2, RANGAP1, RANP6, RAP1GAP2, RAP2CP1, RAPH1, RASA4DP, RASAL2, RASGEF1A, RASGEF1C, RASGRF1, RASIP1, RASL11B, RAX, RBM24, RBMS1P1,
RBP7, RBPMS2, RCAN2, RCN1P2, REC8, REEP1, RELB, RELT, RFLNB, RFPL1, RFPL4A, RFTN1, RFX1, RFX4, RGS19, RGS20, RGS22, RGS7, RGS7BP, RGS9BP, RHCG, RHEBL1, RHEBP1, RHOA, RHOBTB3,
RHOF, RHOQP3, RHOXF1P2, RHPN1, RHPN2, RIBC2, RIMS1, RIMS2, RIMS4, RIN3, RIPOR1, RIPPLY2, RND2, RNF126P1, RNF144B, RNF145, RNF157, RNF175, RNF5P1, RNGTT, ROBO4, ROPN1B, RPEP4, RPL12P15, RPL13P12,
RPL13P2, RPL21P40, RPL23AP44, RPL23AP48, RPL23AP57, RPL23AP97, RPL29P19, RPL30P4, RPL30P5, RPL31P12, RPL31P28, RPL31P3, RPL35P1, RPL36AP15, RPL39L, RPL5P12, RPL5P24, RPL5P25, RPL5P26, RPL5P27, RPL5P29, RPL5P3, RPL5P32, RPL5P5, RPL5P8,
RPL6P21, RPL7AP10, RPL7AP14, RPL7AP26, RPL7AP58, RPL7AP7, RPL7AP8, RPL7P1, RPL7P11, RPL7P13, RPL7P22, RPL7P27, RPL7P3, RPL7P32, RPL7P33, RPL7P53, RPL7P7, RPL8, RPP25, RPRML, RPS10P2, RPS10P28, RPS10P3, RPS15AP38, RPS15AP5,
RPS20P35, RPS2P32, RPS2P35, RPS3AP40, RPS3AP41, RPS3AP43, RPS3P6, RPS7P3, RPS7P4, RPS7P9, RPSAP1, RPSAP14, RPSAP17, RPSAP18, RPSAP29, RPSAP3, RPSAP31, RPSAP41, RPSAP43, RPSAP49, RPSAP5, RPSAP50, RPSAP53, RPSAP71, RPSAP74,
RRAD, RRAGD, RRP7A, RSPO4, RTEL1-TNFRSF6B, RTL9, RTN1, RTN3P1, RTN4R, RTN4RL1, RTP3, RUNX3, RUSC2, RYR1, S100A2, S100A3, S100B, S100Z, S1PR1, S1PR3, S1PR5, SAA1, SAC3D1, SACK1H, SAMD12,
SAMD3, SARDH, SAV1, SBK2, SBSN, SCARF2, SCGB3A2, SCHIP1, SCN2B, SCN4A, SCN4B, SCN5A, SCN8A, SCRN1, SDC2, SDK1, SEC11B, SEC14L1, SEC14L1P1, SEH1L, SELENOF, SEMA3C, SEMA3E, SEMA3G, SEPHS1P6,
SEPTIN10, SEPTIN10P1, SEPTIN3, SERPINB2, SERPINB7, SERPINB8, SERPINE1, SERPING1, SERPINH1P1, SERTAD4, SETP1, SETP3, SETP7, SETSIP, SFMBT1, SFN, SFTA3, SH2D5, SH3BP5L, SH3PXD2B, SH3RF3, SH3TC2, SHANK1, SHC3, SHF,
SHISA4, SHISA9, SHISAL1, SIGLEC11, SIM1, SINHCAFP1, SIPA1, SIPA1L3, SIRPD, SIX2, SKA2, SLAIN1, SLC10A6, SLC12A8, SLC15A3, SLC16A12, SLC17A5, SLC17A9, SLC1A3, SLC20A2, SLC22A1, SLC22A13, SLC22A14, SLC22A15, SLC22A17,
SLC25A24, SLC25A24P1, SLC25A24P2, SLC25A36P1, SLC25A5P1, SLC28A3, SLC2A6, SLC31A2, SLC33A2, SLC35A1, SLC35A3, SLC35D3, SLC35F3, SLC36A4, SLC38A4, SLC38A5, SLC43A3, SLC44A3-AS1, SLC52A2, SLC5A3, SLC5A4, SLC6A12, SLC6A13, SLC6A15, SLC6A17,
SLC71A1, SLC7A10, SLC9A3, SLC9A3P3, SLC9A7P1, SLCO1B3, SLCO4C1, SLCO6A1, SLFN11, SLFN12, SLFN13, SLIT3, SLITRK4, SLITRK5, SLPI, SMC1B, SMCO4, SMIM10, SMIM13, SMIM45, SMN2, SMPD4, SMPDL3B, SMURF2, SMYD4,
SNAP91, SNAPC1, SNCA, SNN, SNPH, SNRPEP2, SNRPFP1, SNRPGP2, SNRPN, SNURF, SNX14, SNX15, SNX16, SNX19P2, SNX19P3, SNX6, SNX7, SNX8, SOAT1, SOD3, SORCS2, SOST, SOWAHC, SOX1, SOX30,
SPANXB1, SPANXC, SPANXD, SPANXN1, SPANXN5, SPARC, SPATA31F3, SPCS2P1, SPCS2P4, SPDL1, SPDYE22P, SPEF1, SPEM1, SPHK1, SPIDR, SPIN1, SPINK2, SPINK5, SPIRE1, SPMIP9, SPNS3, SPSB4, SPTLC2, SPX, SQSTM1,
SRP72P1, SRPX, SSH1, SSR3, SSR4P1, ST13P13, ST13P19, ST13P5, ST6GALNAC3, STAC, STAG3, STARD13, STEAP1B, STING1, STIP1P3, STK10, STK24P1, STX11, STX2, STX3, STXBP6, STYK1, SUCLA2P1, SUMO1P3, SUN3,
SUPT16HP1, SUSD3, SUSD4, SYCP1, SYCP2, SYDE1, SYDE2, SYNCRIP, SYNPO2L, SYS1-DBNDD2, SYT16, SYT17, SYTL3, TACC1, TACR2, TAF13, TAF2, TAFA3, TAGLN, TAPBP, TAS2R1, TASOR, TAX1BP3, TBC1D2, TBC1D28,
TBC1D4, TBPL2, TBX18, TBX20, TBX22, TCAM1P, TCEAL2, TCEAL3, TCEAL6, TCF15, TCF19, TCF21, TCF24, TCHH, TCN2, TCP11, TDRD10, TDRD5, TEAD1, TEAD4, TENM2, TENM3, TENT5B, TFAP2A, TFPI2,
TG, TGFB1I1, TGFB2, TGFBI, TGFBR3L, TGM1, TGM2, TH, THAP12P1, THAP12P7, THBS3, THOC6, THSD1, TIAM2, TICAM2, TIE1, TIMM50, TIMP2, TIMP4, TINAGL1, TINCR, TK1, TLE1P1, TLX2, TM2D2,
TMA16P1, TMA16P2, TMCC2, TMEM108, TMEM121, TMEM123, TMEM139, TMEM14C, TMEM176B, TMEM178B, TMEM185B, TMEM200A, TMEM200B, TMEM215, TMEM245, TMEM247, TMEM255A, TMEM255B, TMEM263, TMEM40, TMEM51, TMEM52B, TMEM54, TMEM65, TMEM74,
TMEM92, TMIE, TMPO, TMPOP1, TMPRSS5, TMSB10, TMT1B, TNF, TNFRSF12A, TNFRSF13C, TNFRSF1A, TNFRSF6B, TNFSF12, TNFSF12-TNFSF13, TNFSF9, TNNC1, TNNT1, TNNT2, TNXB, TONSL, TOP3BP1, TPBGL, TPM2, TPMTP1, TPPP3,
TPRA1, TPSG1, TPT1P3, TPT1P5, TPT1P6, TPT1P9, TPTE2P2, TPTEP1, TRAM1, TRAM2, TRARG1, TRBV12-5, TRBV5-4, TRBV7-3, TREX1, TRHDE, TRIM17, TRIM37, TRIM46, TRIM47, TRIM49, TRIM54, TRIM55, TRIM58, TRIML1,
TRIML2, TRIO, TRIP10, TRO, TRPC3, TRPC4, TRPM2, TRPM6, TRPV4, TRPV5, TSHZ3, TSPAN2, TSPYL5, TTC9, TTLL6, TTPA, TUB, TUBB, TUBB2A, TUBB2B, TUBB3P1, TUBB4A, TUBB4AP1, TUBB6, TUBB8,
TUBB8B, TUBBP1, TUBBP2, TUBBP6, TUSC1, TWIST1, TWIST2, TYMS, UAP1, UBA52P7, UBASH3B, UBC, UBE2G1, UBE2J1, UBE2NL, UBE2SP1, UBE2SP2, UBE2V1P2, UBE2V1P6, UBE2V1P9, UBL3, UBTD1, UCHL1, UCN2, UCP2,
UGCG, UGT3A2, UGT8, UHRF1, ULK4P3, UNC45B, UNC5A, UNC93B2, UNC93B5, UROC1, USP25, VANGL2, VAT1, VAX1, VDAC1P4, VDAC1P7, VEGFC, VEZF1P1, VGLL2, VGLL3, VN1R81P, VPS35P1, VSIR, VSTM1, VSTM5,
WDFY4, WDR45BP1, WDR87, WFDC2, WFDC5, WIF1, WLS, WNK3, WNT3, WNT5B, WTAPP1, WWC1, XAGE1A, XAGE1B, XAGE2, XDH, XIRP1, XPOTP1, XRCC6P4, XRCC6P5, YAP1, YBX2, YIPF7, YWHAE, YWHAEP5,
YWHAZ, YWHAZP2, YWHAZP3, YWHAZP5, YWHAZP6, YWHAZP7, ZAR1, ZBP1, ZBTB45P2, ZCCHC18, ZDHHC1, ZDHHC22, ZFAND2A, ZFP28, ZFP3, ZFP37, ZFP82, ZFP92, ZFYVE19, ZIC2, ZNF114, ZNF135, ZNF154, ZNF157, ZNF185,
ZNF208, ZNF229, ZNF257, ZNF354A, ZNF354C, ZNF402P, ZNF415, ZNF431, ZNF444P1, ZNF454, ZNF488, ZNF517, ZNF542P, ZNF566, ZNF578, ZNF582, ZNF607, ZNF662, ZNF663P, ZNF667, ZNF670, ZNF676, ZNF677, ZNF699, ZNF702P,
ZNF714, ZNF723, ZNF728, ZNF729, ZNF732, ZNF781, ZNF804A, ZNF807P, ZNF879, ZNF880, ZNF883, ZNF890P, ZNF98, ZSCAN1, ZSCAN18, ZSCAN5B, ZSWIM5P2, ZYG11A, ZYX
